Signaling by EGFR in cancer
Homo sapiens, Enrichr library BioPlanet 2019

Set type: genes taking part in a curated pathway
Resource: https://tripod.nih.gov/bioplanet/

Genes (111):
- ADCY7 (adenylate cyclase 7)
- UBB (ubiquitin B)
- KRAS (KRas proto-oncogene, GTPase)
- CDC42 (cell division cycle 42)
- ADAM17 (ADAM metallopeptidase domain 17)
- ADCY3 (adenylate cyclase 3)
- AP2A1 (adaptor related protein complex 2 subunit alpha 1)
- PRKCD (protein kinase C delta)
- PDPK1 (3-phosphoinositide dependent protein kinase 1)
- AP2A2 (adaptor related protein complex 2 subunit alpha 2)
- PRKCE (protein kinase C epsilon)
- RICTOR (RPTOR independent companion of MTOR complex 2)
- TSC2 (TSC complex subunit 2)
- CSK (C-terminal Src kinase)
- ARHGEF7 (Rho guanine nucleotide exchange factor 7)
- MAPK3 (mitogen-activated protein kinase 3)
- AKT3 (AKT serine/threonine kinase 3)
- GRK2 (G protein-coupled receptor kinase 2)
- SHC1 (SHC adaptor protein 1)
- ADCY9 (adenylate cyclase 9)
- PDE1C (phosphodiesterase 1C)
- ADAM10 (ADAM metallopeptidase domain 10)
- ADCY6 (adenylate cyclase 6)
- MTOR (mechanistic target of rapamycin kinase)
- MAPKAP1 (MAPK associated protein 1)
- UBC (ubiquitin C)
- CBL (Cbl proto-oncogene)
- CAMK4 (calcium/calmodulin dependent protein kinase IV)
- PRKCG (protein kinase C gamma)
- SOS1 (SOS Ras/Rac guanine nucleotide exchange factor 1)
- PXN (paxillin)
- YWHAB (tyrosine 3-monooxygenase/tryptophan 5-monooxygenase activation protein beta)
- PDE1A (phosphodiesterase 1A)
- AP2S1 (adaptor related protein complex 2 subunit sigma 1)
- AKT2 (AKT serine/threonine kinase 2)
- EGFR (epidermal growth factor receptor)
- PLCG1 (phospholipase C gamma 1)
- ADCY5 (adenylate cyclase 5)
- HRAS (HRas proto-oncogene, GTPase)
- PRKAR2A (protein kinase cAMP-dependent type II regulatory subunit alpha)
- MLST8 (MTOR associated protein MLST8)
- GSK3A (glycogen synthase kinase 3 alpha)
- CHUK (component of inhibitor of nuclear factor kappa B kinase complex)
- CLTA (clathrin light chain A)
- AP2M1 (adaptor related protein complex 2 subunit mu 1)
- CASP9 (caspase 9)
- TRIB3 (tribbles pseudokinase 3)
- NR4A1 (nuclear receptor subfamily 4 group A member 1)
- RPS27A (ribosomal protein S27a)
- CREB1 (cAMP responsive element binding protein 1)
- PRKACA (protein kinase cAMP-activated catalytic subunit alpha)
- CLTC (clathrin heavy chain)
- FOXO1 (forkhead box O1)
- EGF (epidermal growth factor)
- GRB2 (growth factor receptor bound protein 2)
- AKT1S1 (AKT1 substrate 1)
- PRKAR1B (protein kinase cAMP-dependent type I regulatory subunit beta)
- MAP2K1 (mitogen-activated protein kinase kinase 1)
- PIK3R1 (phosphoinositide-3-kinase regulatory subunit 1)
- ITPR2 (inositol 1,4,5-trisphosphate receptor type 2)
- PTPN11 (protein tyrosine phosphatase non-receptor type 11)
- CDKN1A (cyclin dependent kinase inhibitor 1A)
- MAPK1 (mitogen-activated protein kinase 1)
- GSK3B (glycogen synthase kinase 3 beta)
- PRKCA (protein kinase C alpha)
- MDM2 (MDM2 proto-oncogene)
- EPN1 (epsin 1)
- RPS6KB2 (ribosomal protein S6 kinase B2)
- HSP90AA1 (heat shock protein 90 alpha family class A member 1)
- PDE1B (phosphodiesterase 1B)
- LRIG1 (leucine rich repeats and immunoglobulin like domains 1)
- ITPR3 (inositol 1,4,5-trisphosphate receptor type 3)
- PTEN (phosphatase and tensin homolog)
- PHLPP1 (PH domain and leucine rich repeat protein phosphatase 1)
- CDKN1B (cyclin dependent kinase inhibitor 1B)
- AP2B1 (adaptor related protein complex 2 subunit beta 1)
- EPS15L1 (epidermal growth factor receptor pathway substrate 15 like 1)
- HGS (hepatocyte growth factor-regulated tyrosine kinase substrate)
- SPRY1 (sprouty RTK signaling antagonist 1)
- PRKACB (protein kinase cAMP-activated catalytic subunit beta)
- PAG1 (phosphoprotein membrane anchor with glycosphingolipid microdomains 1)
- SRC (SRC proto-oncogene, non-receptor tyrosine kinase)
- GAB1 (GRB2 associated binding protein 1)
- STAM2 (signal transducing adaptor molecule 2)
- STAM (signal transducing adaptor molecule)
- PRKAR2B (protein kinase cAMP-dependent type II regulatory subunit beta)
- CDC37 (cell division cycle 37, HSP90 cochaperone)
- UBA52 (ubiquitin A-52 residue ribosomal protein fusion product 1)
- RAF1 (Raf-1 proto-oncogene, serine/threonine kinase)
- ITPR1 (inositol 1,4,5-trisphosphate receptor type 1)
- AKT1 (AKT serine/threonine kinase 1)
- PRKAR1A (protein kinase cAMP-dependent type I regulatory subunit alpha)
- CDK1 (cyclin dependent kinase 1)
- FOXO4 (forkhead box O4)
- SH3GL2 (SH3 domain containing GRB2 like 2, endophilin A1)
- SPRY2 (sprouty RTK signaling antagonist 2)
- ADCY4 (adenylate cyclase 4)
- ADAM12 (ADAM metallopeptidase domain 12)
- ADCY2 (adenylate cyclase 2)
- EPS15 (epidermal growth factor receptor pathway substrate 15)
- ADCY8 (adenylate cyclase 8)
- ADCY1 (adenylate cyclase 1)
- MAP2K2 (mitogen-activated protein kinase kinase 2)
- NRAS (NRAS proto-oncogene, GTPase)
- SH3KBP1 (SH3 domain containing kinase binding protein 1)
- FOXO3 (forkhead box O3)
- THEM4 (thioesterase superfamily member 4)
- PIK3CA (phosphatidylinositol-4,5-bisphosphate 3-kinase catalytic subunit alpha)
- CALM1 (calmodulin 1)
- BAD (BCL2 associated agonist of cell death)
- PRKACG (protein kinase cAMP-activated catalytic subunit gamma)
